Transcription factor: ZNF705A (zinc finger protein 705A)
Species: Homo sapiens
Database: ChEA3 tissue library, lymphatic
Content: genes co-expressed with the factor in samples of this tissue

Co-expressed genes (300):
CYP4F29P AC023908.1 GJA9 RP11-834C11.7 PLA2G15 CMTM2 RP11-43F13.1 GLUD1P3 NKX6-2 MRPS31P5 ZC3H10 TMEM102 PTCHD3P1 CD99P1 GS1-114I9.3 FUT4 UBE2Q2P2 RP11-763B22.3 H2BC1 HSFY2 TSSK1B AC005779.2 GS1-259H13.13 TRPC5OS TRGV1
RP11-402G3.5 RNASE11 CXorf51B PDPK1 RP11-402G3.3 ZNF518A AC009120.3 CATSPERZ RP5-937E21.8 CST13P STRIP1 TUBA3C RP11-123K3.4 RP11-382B18.5 SUGT1P1 RP11-505K9.4 VPS11 DEFB109D MRPL35P3 SMURF2P1 SULT1A3 CTD-2547E10.6 THTPA RP11-111F5.5 C16orf82
HCG22 CTD-2313N18.7 PDZK1P1 TPTE RP11-141C7.2 PGBD4P3 RP11-303G3.6 PPP1R2B RP11-128B16.5 RP1-172N19.1 ANKRD18CP RP11-392E22.5 BMS1P7 PFN1P4 PPP1R2 RNY4P13 XX-FW81066F1.2 SMIM2 CTD-2666L21.1 DEFB109B ZBTB45P1 GPR79P HCG27 ENPP7P1 BMS1P4
E2F4 RP1-302G2.5 AC096579.13 RP11-84A14.6 ALG1L2 RP3-511B24.5 MIPEPP3 RP11-343C2.7 CDIPTOSP NUPR2 RPS21P4 DCP1A CSPG4P11 RP3-465N24.5 CASP8AP2 SLX1B RP11-343C2.9 BMS1P3 RP11-885B4.2 AC007875.2 RP11-262H14.11 C6orf47 RP13-33H18.1 PFN1P3 FIGNL2
RFX4 SCN9A ADAM7 RP11-407P15.1 RP11-574E24.3 TRIM26BP ARMH4 FAM238A AC004381.8 CTB-161M19.2 AC010547.9 ALX3 CCDC200 NBPF5P RP11-795F19.5 CCDC179 RP11-690I21.3 LA16C-306E5.2 OR7E47P RPL23AP53 GLUD1P2 WASHC2EP ZNF718 FAM236A TDH
SPNS1 RP4-614O4.11 RP11-23J9.6 RP11-756A22.7 CCDC150P1 CEP164P1 NBPF1 ANKRD20A5P RP11-73B2.6 HMGB3P20 ATE1OSP CFAP99 PARGP1 WASHC2FP EMG1 AC016582.2 PPP1R2P1 ESRRAP2 AF011889.5 RP11-1223D19.1 GNRHR RP11-453E17.3 CCDC196 RP11-27I1.4 POLR1HASP
INHCAP MRPS31P4 LRRC37BP1 NR2E3 RP11-6B6.3 SCAMP1 SYNJ2BP-COX16 POLDIP2 CSPG4P5 RP11-322N21.2 TUBA3E PSPC1P1 ZFP90 RP11-574K11.31 RP11-206L10.8 AC068279.3 SRP54-AS1 SERGEF AC213203.1 LRRC7 GS1-600G8.4 SLC71A3P PARG RP11-50E11.2 AC092835.2
RPL23AP87 NOL12 AC093642.5 OR5BK1P RP1-37E16.12 XXBAC-BPG32J3.20 GCSHP3 ERICH6 ABHD16A TRGV2 BBOF1 TBC1D14 CSPG4P10 BMS1P2 LINC00680 RP11-475I24.9 CSNK1G1 RP11-369J21.13 WEE2 ULK4P2 CH17-478G19.2 CCDC180 LINC00674 RP11-23J9.7 RP11-249L12.1
PKD1L3 RIOX1 AC130709.1 RP11-6L6.2 TTC36 POM121L9P RBBP4P2 RP11-15H20.8 RP11-195F19.5 PFN1P8 PAIP2 RP11-55J15.2 NKAPP1 EXO5 FER1L5 GAPDHS ZNF550 BRD3OS AC010980.2 PDPR ANOS2P RP11-104G3.2 RP11-295P9.13 GOLGA8M PRIM2
EIF4ENIF1 SHQ1 ATG101 R3HDM2 RP1-283E3.4 LRRC77P AC007228.8 RP11-458D21.5 RP11-346J10.2 PFN1P6 GFOD3P BMS1 AC000095.12 ZNF705EP TMEM265 MDP1 RP11-508N22.9 RASA4DP PCBP2 RP3-461F17.3 CCDC192 INCA1 UCHL3 CAPN3 SSUH2
ZBED1 CHFR RP11-108M9.5 PGAM2 SPDYE18 KCNJ13 CIBAR1 RP11-495P10.10 GRIP2 OR7E126P SUGT1P3 TEX21P ZNF512 PDPK2P UBE2Q2P1 PRM2 RPL23AP34 ADAM20P1 BRI3BP KIZ RP11-192I24.1 MRPL46 ZNF154 ST3GAL1P1 OR2C3
MATN1 PARP4P3 RP11-403I13.9 CHMP4A TAS2R1 RPL7P42 CWC15 PDXDC2P ADRB3 CT83 RP11-69H7.2 RP11-69A21.2 SPEM1 TMEM191A RP4-533D7.3 AC092651.1 RP11-697N18.3 GAN RP11-403I13.4 FGF11 ZC3H12B IFT70B RP11-141C7.5 CH17-270A2.2 RP11-611O2.3
